# Adult-onset autosomal dominant leukodystrophy

Organism: Homo sapiens
Source: Orphanet rare diseases and associated genes

A rare, slowly progressive neurological disorder involving central nervous system demyelination, leading to autonomic dysfunction, ataxia and mild cognitive impairment.

Associated genes (1):
- LMNB1 (lamin B1): disease-causing germline mutation(s), PMID:24501781 PMID:23649844

Identifier: ORPHA:99027
Parent terms: is a Partial duplication of the long arm of chromosome 5 syndrome; is a Leukodystrophy; is a Rare genetic brainstem or cerebellar disorder with ophthalmic involvement as a major feature; is a Rare brainstem or cerebellar disorder with ophthalmic involvement as a major feature
